Organism: Homo sapiens
Source: Harmonizome dataset CCLE Cell Line Gene Expression Profiles
Set type: cell line
Association: gene-cell line associations by differential expression of gene across cell lines
Measurement: gene expression by microarray

High expression (203):
GABRP, GRM5, CSN3, STARD3, TOP2A, GGNBP2, SMARCE1, ACACA, FDCSP, NMUR2, CXCL5, MOGAT1, LRIG3, CLDN23, MAK16, EREG, VPS41, HMGCR, PSMD3, CASC3, WIPF2, TMEM213, MSL1, CDC6, GRB7,
ORMDL3, FEM1C, FAM135A, CLRN1-AS1, DIRC1, ATP2C1, LOC148696, CHST4, CFTR, ODAM, KRT23, PLSCR2, PGAP3, MAGT1, CLTRN, KRT10-AS1, DDX52, PLSCR1, CACNG6, GSDMB, MBP, CLINT1, PKHD1, ONECUT2, ARL14,
TESC, B3GALT5, RARA, MRPL45, NPC1L1, KRT10, POU5F1P4, THRA, HSPA1B, SERPINA3, LOC100131347, RERGL, MED24, TNFRSF11A, RAB11FIP1, C6orf62, TADA2A, KNOP1, CTSE, CWC25, PSMB3, MIEN1, RARRES1, LOC286370, LIPH,
SLC33A1, SLC19A3, TAAR3P, LOC440981, GSPT2, SERPINA4, TCN1, PTPRB, SPTBN1, SQLE, LRP8, SLC1A1, CXCL6, CARMIL1, HSD17B4, RYK, MED1, HDAC9, MNS1, RASSF3, PIGA, CHST9, KRTAP1-1, LAD1, STK39,
EFNA5, FAM149A, POFUT3, REEP3, FAM216B, TCAP, CXCL3, OR12D3, LCA5, IDI1, CLMN, PCDHAC2, TTI2, INSIG2, GMNN, CFB, PIGR, MLLT6, ALDH1A2, MSMO1, SFTA2, ADAM9, ARG1, IL1RAP, GPRC5B,
TMEM97, GRIN2A, RAB21, LOC100505985, BAAT, ERBB2, PLS1, HECW1, ANXA4, ARHGAP26, CANX, CPNE4, CDK12, GAL3ST2, RASA1, EEFSEC, LOC100131496, FA2H, PIGW, CYP24A1, KDELR2, GPIHBP1, CLIP4, ACAT2, PGLYRP3,
MYADM, DNAJB11, LOC729164, CYP2C18, TM4SF4, PCGF2, PMEPA1, PRKCG, CCL25, AATF, MUC5AC, TMEM41B, PIK3C2G, GDF3, E2F3, CKLF, CYP2C9, AQP5, MYOM1, SLC12A2, LOC100289230, DIPK2A, TBR1, VNN1, RAPH1,
OLFM4, SOAT1, HNF1B, LASP1, SLC6A14, ADAM10, GLIPR1L1, LCN2, NAALADL2, MCU, ACE2, OIT3, ALDOB, RPN1, UTP20, NCEH1, CTAGE11P, KCNS1, SPOCK2, U2SURP, VEZT, NRG3, NCK1, ANXA11, LOC284578,
CHRNA5, LOC153684, TM2D2

Low expression (236):
SMIM26, SLC25A51, NXT1, ZNF133, HERC2, RBBP9, PKNOX1, POLR2J, KAT14, TARBP2, KIZ, CARS2, NAA20, HEPH, SUGP1, PMPCB, MGME1, NAPB, SUPT4H1, EXOSC3, DDX25, SRP14, ZFYVE19, XRN2, SUGT1P3,
GRHPR, GZF1, MED26, OTOS, MFAP1, DYNLL2, PET117, SNRPB2, SPATA25, DCAF10, ATP5MF, NANP, LAMTOR4, MYCBP2, XPA, PCID2, POLR3F, CDC16, EMC4, STRADA, RPL30, LRRC57, CRNKL1, NIPA2, HAUS2,
DENND10P1, UCK1, COL18A1-AS1, NEXMIF, LOC100505932, ANKRD39, SEC23B, ITGAE, LOC400940, NOP10, DHX40, ZNF536, SKIDA1, TBC1D13, GNA13, FBXL15, CDAN1, DCST2, ZKSCAN5, ZNF337, UBE3A, BRINP3, THAP3, SYNC, TACO1,
RNASE7, MRPS28, NDUFA11, KANSL2, RBM18, SERF2, BUD31, STYXL2, HTR7P1, LOC100505635, TDRD3, KATNBL1, ZSCAN21, GCG, DBP, BTRC, LOC100505811, INTS12, MED27, ATXN7L2, PPP2R2D, TRIM37, ABHD12, ACKR1, IL17RE,
MT1G, WDR83OS, DCUN1D2, PRSS35, MRPL43, FAAP20, PPBP, DDX23, ETV2, KXD1, EXOC2, GATD3, DPM2, LAMTOR5, ZNF740, ALOX12, UPF3A, PHPT1, NDUFA8, ZCCHC7, ELP5, CYB5D2, RANBP9, KDM4B, CFAP52,
RTF1, UBAC1, STAG3L4, APBB1, AKR7A2, PDCL, LOC100507316, DSCR8, ISCA1, AVEN, STRIP1, FAN1, RBM48, AZU1, SMG8, SI, SNHG6, SNAPC4, MRPL34, ARID3A, UBXN6, SLC31A2, MYT1L, TMEM11, LOC100128840,
ZNF668, SLC9B1, HIKESHI, SSNA1, SEM1, CRLS1, TMEM70, FAM209B, LIG4, MAU2, DCDC1, GABRD, CHAMP1, CTNNBIP1, UBA52, FAM32A, PMS2P1, DDX42, TIAL1, TTLL11, ALKBH4, CNTN3, GAPVD1, EDF1, RNF217-AS1,
BLOC1S2, NDEL1, MT1X, MRPS18C, POLR2K, CBX3P2, CRYZL1, HTRA2, TLK2, MTMR10, SSX1, FAM193A, GTF2I, TMEM200B, POU1F1, INTS2, FBXL3, C9orf40, DSCAML1, KLHDC2, SIDT2, MAD2L2, WRAP73, LOC146513, ZNF770,
CACTIN, PEX14, CDADC1, TRAPPC4, PAEP, ELOF1, FAT3, RBM26, BABAM1, SHPK, ADH7, DOK1, TMEM270, UROD, TMEM203, RPTOR, FAM120B, GRK5, ZNF425, TOMM5, COX6C, JARID2-AS1, PDILT, CUL4A, FZR1,
COX14, ZNF436-AS1, ICMT-DT, TUBGCP5, DKFZP434J0226, TUBGCP3, PTPRA, SMIM7, ATP5F1D, WDR47, MED16

Gene list: CALU3
